Relations of Homo sapiens TIMM8A in MSigDB transcription factor motif sets, through Pathway Commons

TIMM8A has its expression controlled by AR; ARNT; CEBPA; FOXF2; FOXJ1; FOXQ1; MAX; MYC; NF1; NR3C1; PGR.